Structure: muscle cell of dorsal acute muscle 3
Species: Drosophila melanogaster
Database: Alliance of Genome Resources curated wild-type expression
Description: Any muscle cell (FBbt:00005074) that is part of some dorsal acute muscle 3 (FBbt:00059134).
Identifier: FBbt:00110232
Synonyms: DA3 muscle cell
Parent terms: is a dorsal acute muscle cell; is a larval internal muscle cell; part of dorsal acute muscle 3
Child terms with annotated genes: muscle cell of A1-7 dorsal acute muscle 3 (3)

Genes expressed here (4):
- if (inflated): (embryonic stage 14, immunohistochemistry) PMID:22200594
- kn (knot): (embryonic stage 11, in situ reporter) PMID:22200594; (embryonic stage 16, in situ reporter) PMID:22200594; 7 more
- nau (nautilus): (embryonic stage 11, immunohistochemistry) PMID:22200594
- vg (vestigial): (embryonic stage 13, immunohistochemistry) PMID:18987343; (embryonic stage 16, immunohistochemistry) PMID:18987343; 2 more

Further genes annotated to more specific terms (2):
Ip6k mtSSB
